Organism: Mus musculus (genes given as human orthologs)
Source: Harmonizome dataset MPO Gene-Phenotype Associations
Set type: phenotype
Association: gene-phenotype associations from phenotyping studies of knockout mice
Measurement: association by various assays depending on phenotype

Genes (17):
MEF2C, PNPLA6, CCN1, SMAD5, NGFR, TLL1, KAT7, HIF1A, TAL1, CCM2, CXADR, SCX, ZMIZ1, MYCN, ACVRL1, RASIP1, CDH5

Gene set: dilated dorsal aorta
stretched or widened aperture of the luminal space of the paired arterial structures of the embryo that supplies each developing somite via efferent segmental arteries; the dorsal aortae articulate with the umbilical arteries, which return mixed blood to the villi of the chorion for reoxygenation (Mammalian Phenotype Ontology, MP_0004068)
Link: http://www.informatics.jax.org/searches/Phat.cgi?id=MP:0004068
